ZNF493 (zinc finger protein 493)
Homo sapiens, ChEA3 tissue library, hematopoietic

Content: genes co-expressed with the factor in samples of this tissue

Co-expressed genes (300):
MIA-RAB4B, SH3GL1P2, RP5-882O7.1, DMRTC1, RP11-578F21.2, DMRTC1B, YPEL5P2, RP11-356O22.4, RPS16P5, TMPRSS6, DDX18P5, NIPA1, GABRB3, CAMK2N2, AC010904.1, CYCSP38, RIC3, SLC33A1, KCTD6, RP11-475I24.7, RP11-52B19.8, TARS2P1, HMGB1P9, RP5-827A12.2, VN1R32P,
SMCO2, HTN3, ZNF573, MLXIPL, B4GALNT2, ZNF70, EGF, TPTE2P1, RP11-813P10.2, HNRNPA1P62, LCAT, KCNE4, MRO, TMEM62, LBHD1, DGKH, GGT6, ZNF225, ZNF788P, RP11-385M4.3, ZNF709, PRPS1L1, PGK2, HMGN2P13, TMEM212,
ZBP1, ANXA9, POU5F1P2, BCAR1P2, PXMP4, MGAT4C, BCAR1P1, KRTAP20-4, LUC7L3, BCAN, RP1-90J20.10, ZSWIM7, RIDA, RP11-528A10.2, PRLH, AC003958.1, KRT41P, OLA1P3, CICP2, TCTN1, TIMM9P3, RP11-63K6.5, SCIN, GAMTP2, KRTAP5-11,
GGTLC1, CEACAMP7, ZDHHC15, OR6M2P, ABHD11, IMPA2, ZC3H11D, MAS1, MSRB1P1, MRPS17P1, CNKSR3, RP11-432M24.4, PPP1R14BP5, NKX2-6, POU6F1, OCLN, SLITRK2, FBXO27, GGA1, OR2AK2, NFYB, CHCHD2P9, REV3L, LRRC74B, AC069213.4,
KLHL36, PLPP2, ZNF518B, CYP2R1, GABRA3, ACOT11, SHLD2P3, TLCD2, RP11-286N22.8, MIA, KCNH6, RP11-242D8.3, LRCH3, PLA2G4C, SSTR2, CTD-2302E22.5, CDKL5, AC015849.14, OFD1P13Y, SAG, ZNF843, CTC-463N11.1, RBM41, RPL7AP57, DNAJA2,
DMC1, SLC47A1, CLUHP10, SPATC1, TFAP4, ARHGAP28, MMP26, SH2D6, RP11-113I24.1, MOBP, CHST5, AC006509.7, DACT3, ANKS1B, BCORP1, TBX6, GNB1L, OSTM1, ZNF793, PRLHR, MAP2K1P1, C4BPA, RP5-961K14.2, TSPAN10, HSD11B1L,
ARMCX4, PDE4C, MYEF2, CFAP251, RP11-317P15.6, KLHL33, SCN3B, RPP14, NOTCH4, CA5A, USHBP1, ANTXR2, PKD1L2, ZNF674, VCPKMT, CCDC27, ADAMTS4, RP11-310A13.2, LPIN3, PCDHB1, ZNF382, TRMT10B, GPR83, KCNG1, GRAMD4P3,
RARRES2P1, CYP2B7P, OPRD1, RP11-161H23.10, SHISA2, B3GAT3P1, MMACHC, RP11-397E7.4, KCNK3, LEP, RPS2P55, ZKSCAN3, KYNU, ITIH5, SEL1L2, MAST1, CHST12, ZNF713, CES3, TOGARAM2, FER1L4, OLFML2A, CASP14, CAMK2B, CA6,
ANKRD62, HAMP, MTND6P22, MOCS3, KIR3DX1, GRM5, GHR, AC073065.3, STOML1, ADAM29, DMWD, NPFFR1, DAPK2, CATSPERG, TTLL7, AC012454.4, SLC24A2, LRTM1, ZNF83, PGDP1, TYRO3, DMTF1, CHST6, TSLIG3C, HAP1,
VSTM4, WHAMMP3, WDPCP, CCBE1, MYO15A, DOCK8-AS1, RILPL1, PBOV1, ZFR2, RBM22P2, RP11-76H14.2, SNRPGP5, CCDC169, ZNF286B, ZNF774, RPLP0P2, RP1-34L19.1, ZNF213, LRRC10, GALR1, CX3CL1, ECHDC2, RP11-42O15.2, CSTL1, KB-1980E6.2,
SLC44A3-AS1, TTPA, ZNF429, SCN2B, GFAP, KLK11, PCDHA4, RP11-44F14.1, TCF23, HSPB9, ORC4, HES2, TEX36, TTLL10, CACNA1A, ADH4, TMEM52B, GNRHR2, RIMS2, CHDH, NR1I3, RGR, C15orf40, RP11-52B19.10, RP11-382D8.5,
ZNF383, ZNF716, AC138645.1, TMEM106B, KLLN, ZNF568, RP11-895M11.2, CNDP1, ADGRG2, MOGAT3, TRIM73, MARVELD3, CTRC, PIPOX, NPSR1, PCDHB9, ABCC9, C2orf92, HINFP, KLHL35, AARD, SERPINI2, ZNF483, SLC35E3, MKRN4P
